Organism: Homo sapiens
Source: Probes & Drugs

Targets (5):
- BCR (BCR activator of RhoGEF and GTPase): biochemical pActivity 6.06
- ABL1 (ABL proto-oncogene 1, non-receptor tyrosine kinase): biochemical pActivity 6.06
- MKNK1 (MAPK interacting serine/threonine kinase 1): cellular pActivity 5.41
- MKNK2 (MAPK interacting serine/threonine kinase 2): cellular pActivity 7.5
- CYP3A4 (cytochrome P450 family 3 subfamily A member 4): biochemical pActivity 5.62

Compound: PD082566
